Set: Pyrimidine salvage reactions
Species: Homo sapiens
Database: Harmonizome dataset Reactome Pathways 2014
Link: http://www.reactome.org/PathwayBrowser/#/R-HSA-73614
Set type: pathway

Genes (9):
CDA, DCK, TK1, TK2, TYMP, UCK1, UCK2, UPP1, UPP2
